# absent temporomandibular joint

Organism: Mus musculus
Source: Mouse Genome Informatics, Mammalian Phenotype annotations of single-gene genotypes

absence of the synovial articulation between the head of the mandibular condoyloid process and the mandibular fossa and articular tubercle of the temporal bones

Genes whose perturbation gives this phenotype (3):
- Gata3 (GATA binding protein 3): Gata3<tm1Gsv>/Gata3<tm1Gsv> PMID:34383890
- Pou3f3 (POU domain, class 3, transcription factor 3): Pou3f3<tm1Rmc>/Pou3f3<tm1Rmc> PMID:18697905
- Prrx1 (paired related homeobox 1): Prrx1<tm1Tex>/Prrx1<tm1Tex> PMID:7758948

Identifier: MP:0030111
Synonyms: absent temporomandibular articulation; missing temporomandibular joint; temporomandibular joint agenesis
Parent terms: is a abnormal temporomandibular joint morphology
